# ecm receptor interaction

Organism: Homo sapiens
Source: Harmonizome dataset KEGG Pathways
Set type: pathway
Association: protein-pathway associations from curated pathways
Measurement: association by literature curation

Genes (87):
- LAMA2 (laminin subunit alpha 2)
- COL6A6 (collagen type VI alpha 6 chain)
- THBS1 (thrombospondin 1)
- HSPG2 (heparan sulfate proteoglycan 2)
- LAMA3 (laminin subunit alpha 3)
- CHAD (chondroadherin)
- ITGB1 (integrin subunit beta 1)
- COL4A1 (collagen type IV alpha 1 chain)
- LAMC1 (laminin subunit gamma 1)
- TNXB (tenascin XB)
- LAMB4 (laminin subunit beta 4)
- ITGA3 (integrin subunit alpha 3)
- COL4A4 (collagen type IV alpha 4 chain)
- ITGA2 (integrin subunit alpha 2)
- HMMR (hyaluronan mediated motility receptor)
- SPP1 (secreted phosphoprotein 1)
- SDC1 (syndecan 1)
- ITGA9 (integrin subunit alpha 9)
- LAMA5 (laminin subunit alpha 5)
- ITGB5 (integrin subunit beta 5)
- VTN (vitronectin)
- LAMA4 (laminin subunit alpha 4)
- ITGA6 (integrin subunit alpha 6)
- COL4A6 (collagen type IV alpha 6 chain)
- AGRN (agrin)
- GP1BA (glycoprotein Ib platelet subunit alpha)
- THBS3 (thrombospondin 3)
- SV2C (synaptic vesicle glycoprotein 2C)
- ITGB7 (integrin subunit beta 7)
- RELN (reelin)
- COL6A1 (collagen type VI alpha 1 chain)
- COL6A3 (collagen type VI alpha 3 chain)
- ITGB8 (integrin subunit beta 8)
- ITGA11 (integrin subunit alpha 11)
- ITGB3 (integrin subunit beta 3)
- SDC2 (syndecan 2)
- SV2B (synaptic vesicle glycoprotein 2B)
- ITGA8 (integrin subunit alpha 8)
- LAMC3 (laminin subunit gamma 3)
- GP1BB (glycoprotein Ib platelet subunit beta)
- THBS2 (thrombospondin 2)
- COL6A2 (collagen type VI alpha 2 chain)
- COL5A1 (collagen type V alpha 1 chain)
- ITGB4 (integrin subunit beta 4)
- COL11A1 (collagen type XI alpha 1 chain)
- IBSP (integrin binding sialoprotein)
- GP9 (glycoprotein IX platelet)
- CD36 (CD36 molecule (CD36 blood group))
- SV2A (synaptic vesicle glycoprotein 2A)
- ITGA4 (integrin subunit alpha 4)
- FN1 (fibronectin 1)
- ITGB6 (integrin subunit beta 6)
- CD44 (CD44 molecule (IN blood group))
- FNDC4 (fibronectin type III domain containing 4)
- FNDC5 (fibronectin type III domain containing 5)
- ITGA2B (integrin subunit alpha 2b)
- SDC4 (syndecan 4)
- FNDC3A (fibronectin type III domain containing 3A)
- ITGAV (integrin subunit alpha V)
- ITGA1 (integrin subunit alpha 1)
- VWF (von Willebrand factor)
- ITGA5 (integrin subunit alpha 5)
- TNN (tenascin N)
- GP5 (glycoprotein V platelet)
- GP6 (glycoprotein VI platelet)
- LAMB2 (laminin subunit beta 2)
- COL2A1 (collagen type II alpha 1 chain)
- DAG1 (dystroglycan 1)
- COL5A2 (collagen type V alpha 2 chain)
- COL4A2 (collagen type IV alpha 2 chain)
- COL5A3 (collagen type V alpha 3 chain)
- THBS4 (thrombospondin 4)
- LAMB1 (laminin subunit beta 1)
- ITGA7 (integrin subunit alpha 7)
- LAMC2 (laminin subunit gamma 2)
- TNC (tenascin C)
- COL3A1 (collagen type III alpha 1 chain)
- LAMA1 (laminin subunit alpha 1)
- CD47 (CD47 molecule)
- COL1A2 (collagen type I alpha 2 chain)
- FNDC1 (fibronectin type III domain containing 1)
- SDC3 (syndecan 3)
- COL11A2 (collagen type XI alpha 2 chain)
- COL1A1 (collagen type I alpha 1 chain)
- TNR (tenascin R)
- LAMB3 (laminin subunit beta 3)
- ITGA10 (integrin subunit alpha 10)
